Organism: Xenopus tropicalis
Source: Alliance of Genome Resources disease annotations
Evidence codes: IEA electronic annotation

Associated genes (4):
- itga2 (integrin subunit alpha 2): implicated via orthology, IEA based on ITGA2 (Hsa)
- itga2b (integrin subunit alpha 2b): implicated via orthology, IEA based on ITGA2B (Hsa)
- plat (plasminogen activator, tissue): implicated via orthology, IEA based on PLAT (Hsa)
- vwf: marker via orthology, IEA based on VWF (Hsa)

Disease: von Willebrand's disease 1
A von Willebrand's disease characterized by quantitative partial deficiency of circulating VWF that has material basis in heterozygous mutation in the VWF gene on chromosome 12p13.
Identifier: DOID:0060573
Synonyms: von Willebrand disease I; von Willebrand disease type 1; von Willebrand disease type I; VWD1; VWD, TYPE 1
Parent terms: is a von Willebrand's disease
